L-aspartate Transmembrane Transporter Activity (GO:0015183)
Homo sapiens, Enrichr library GO Molecular Function 2026

Set type: genes annotated to a Gene Ontology molecular function
Resource: http://www.geneontology.org/

Genes (9):
SLC1A1, SLC1A4, SLC1A5, SLC1A6, SLC25A12, SLC25A13, SLC25A18, SLC25A22, UCP2
